HSC-3
Homo sapiens, Harmonizome dataset COSMIC Cell Line Gene CNV Profiles

A immortal human tongue-derived cell line cell that has the characteristics: Human tongue squamous cell carcinoma cell line. HLA-A 2/24. TKG0484(Deposited from Tohoku Univ.). (Cell Line Ontology, CLO_0051569)

Set type: cell line
Association: gene-cell line associations by copy number variation of gene across cell lines
Measurement: copy number variation by microarray

High copy number (153):
DHRS9, CXCL6, FDCSP, UTP3, GRSF1, CABS1, AMTN, ODAM, BTC, DEFB114, DEFB112, DEFB113, PF4V1, CSN1S2BP, JCHAIN, OPRPN, PARM1, CXCL1, TECRL, DEFB110, LOC401134, CSN3, MOB1B, LRP2, ENAM,
AMBN, MUC7, SPC25, ABCB11, AFP, KLHL31, ALB, GC, COX18, G6PC2, LOC728040, ELOVL5, NOSTRIN, PTCHD4, ANKRD17, DEFB133, DCK, CXCL2, GCLC, AFM, MIR5685, MIR4774, CERS6, SLC4A4, CERS6-AS1,
LOC541467, TFAP2B, TFAP2D, RPS16P5, PPBP, ADAMTS3, MTHFD2L, EPGN, CXCL5, NPFFR2, EREG, CXCL3, PPBPP2, PF4, AREG, CRISP1, CILK1, GCM1, FBXO9, GSTA3, GSTA7P, GSTA4, GSTA2, GSTA5, GSTA1,
PAQR8, MIR133B, LOC730101, TMEM14A, TRAM2, TRAM2-AS1, MIR206, PKHD1, EFHC1, MCM3, IL17F, IL17A, MIR139, PDE2A, ARAP1, MIR4692, STARD10, ATG16L2, PHOX2A, FCHSD2, INPPL1, FOLR3, CLPB, FOLR2, FOLR1,
SNORD66, LAMTOR1, ANAPC15, LRTOMT, MIR3165, LOC100133315, RNF121, NUMA1, LOC100129216, IL18BP, LOC100130849, LOC650226, DKFZp434L192, PHKG1, SUMF2, PSPH, NUPR2, CHCHD2, SNORA15, CCT6A, MRPS17, NIPSNAP2, ZNF713, SEPTIN14, SNORA22,
HPVC1, VSTM2A, VOPP1, SEC61G, LANCL2, EGFR-AS1, EGFR, FADD, MIR548K, MYEOV, PPFIA1, ANO1, FGF3, CTTN, FGF4, FGF19, CCND1, LTO1, RUFY3, SMR3B, SMR3A, MLIP, LRRC1, RASSF6, MLIP-IT1,
TINAG, SACK1B, SHANK2

Low copy number (22):
- USP27X-DT (USP27X divergent transcript)
- PAGE4 (PAGE family member 4)
- PAGE1 (PAGE family member 1)
- USP27X (ubiquitin specific peptidase 27 X-linked)
- NUDT11 (nudix hydrolase 11)
- CCNB3 (cyclin B3)
- AKAP4 (A-kinase anchoring protein 4)
- MIR500A (microRNA 500a)
- MIR500B (microRNA 500b)
- MIR660 (microRNA 660)
- NUDT10 (nudix hydrolase 10)
- MIR502 (microRNA 502)
- CLCN5 (Cl-/H+ antiporter 5)
- MIR188 (microRNA 188)
- MIR501 (microRNA 501)
- BMP15 (bone morphogenetic protein 15)
- MIR532 (microRNA 532)
- DGKK (diacylglycerol kinase kappa)
- MIR362 (microRNA 362)
- SHROOM4 (shroom family member 4)
- ZNF737 (zinc finger protein 737)
- ZNF826P (zinc finger protein 826, pseudogene)
